Organism: Rattus norvegicus
Source: Gene Ontology annotations
Aspect: cellular component
Evidence codes: IDA direct assay; IEA electronic annotation; ISO sequence orthology

Genes annotated directly (8):
- Fasn (fatty acid synthase): located in, ISO
- Ppp1r3e (protein phosphatase 1, regulatory subunit 3E): located in, IDA PMID:15752363
- Pcyt1a (phosphate cytidylyltransferase 1A, choline): located in, IEA; ISO
- Ppp1r3b (protein phosphatase 1, regulatory subunit 3B): located in, IDA PMID:11716774; IDA PMID:7720853; IEA
- Ppp1cb (protein phosphatase 1 catalytic subunit beta): located in, IDA PMID:7720853
- Ppp1r3c (protein phosphatase 1, regulatory subunit 3C): located in, IDA PMID:11716774; IEA
- Ppp1r3d (protein phosphatase 1, regulatory subunit 3D): located in, IDA PMID:11716774
- Ppp1ca (protein phosphatase 1 catalytic subunit alpha): located in, IDA PMID:7720853

GO term: glycogen granule
Cytoplasmic bead-like structures of animal cells, visible by electron microscope. Each granule is a functional unit with the biosynthesis and catabolism of glycogen being catalyzed by enzymes bound to the granule surface.
Identifier: GO:0042587
Synonyms: glycogen particle
Parent terms: is a cellular anatomical structure; part of cytoplasm
